Organism: Homo sapiens
Source: ChEA3 tissue library, pancreas
Content: genes co-expressed with the factor in samples of this tissue

Co-expressed genes (300):
ZNF483 TULP4 ZNF543 ZDBF2 ZNF264 ZNF557 ZNF570 SPATA7 ZNF460 CEP97 PTBP2 ZNF451 RIMS2 GPATCH2L FLVCR1 RGPD8 ARHGAP5 ZNF419 ADGRV1 ELF2 ZNF555 DNAL1 HAPSTR1 ZNF620 ZBTB37
ZNF329 BIRC6 AKAP6 ZNF813 PALS2 TOGARAM1 ZNF844 ZNF776 CTD-2554C21.2 CACUL1 EML5 COX18 NT5DC3 WNK3 ZNF141 MAP3K4 SACK1F SMG1P3 RALGAPA1 PRXL2C DOP1A LIN7C ULK4 ZNF525 KLHL11
KIF19 SAR1B RIMBP3C LRRC49 DYRK1A ZZZ3 ZBTB10 ZNF382 MYO16 LRP2BP BTBD3 AGO3 H4C16 HERC1 SLC7A14 SPATA31G1 MIB1 ZNF529 AVL9 PABPC1P11 NRXN1 XKR4 R3HCC1L PCDHA9 RPP14
WDR20 UBE3A PHF3 FNIP1 RLF SENP5 ZNF669 SERPINA10 DNAH7 MDM4 CLCC1 PDE4D ZNF772 KANSL1L NPAS3 ZNF418 ATCAY RBM39 RAB21 ZNF660 ZNF527 ZNF675 MTPAP FAM204A MSANTD1
DCAF16 ZNF773 EVI5 UGGT2 RUFY3 SLC25A51 ZNF516 ICA1L RGPD6 CNKSR3 EXOC8 RICTOR RAB33B TOR1AIP2 CACNB2 ZNF442 GXYLT1P3 LCORL RASGEF1B ZNF568 ZMYM2 SDE2 NPAP1 NBAS IRAK1BP1
PARGP1 ZNF549 SMG1P1 ATRNL1 SNTG1 EML6 SSTR2 ZNF426 FAM171B ZNF805 BRWD1 EFL1P1 ZNF554 ZDHHC17 DNAH6 SCN8A VPS13C PRLHR PPHLN1 NIM1K ZBED6 EPC1 CFAP70 RGS22 HYDIN
ZNF765 ZYG11B ZC3H14 ZNF639 CCNL1 ZNF717 F10 BTAF1 ZNF644 ZNF491 MCOLN3 FGGY ZNF484 ZNF490 RP11-382A20.3 PCDHAC1 LRRC37B TMEM232 PCDH17 FAM169A GLB1L3 FAM135B GPBP1 ZNF19 MAGI2
RP11-497H16.5 SAMD8 CSNK1G1 XRN1 RC3H1 SAMD15 ARFGEF3 MGA RGPD5 BCLAF1 ZNF714 RBSN ANKS1B ZFR2 STXBP4 DSCAM HECTD1 GALNT13 ZNF711 SEC22C AGBL4 PUS7L ZNF417 CCDC38 ANKRD36BP2
RP11-111M22.2 ZNF430 DRC5 MYT1L ENPP1 TMEM132D MAPK4 HYDIN2 NLGN1 EYS CTD-2501B8.1 PPM1K UPB1 SPATA17 ZNF225 TTBK2 SLC35F4 SLC1A6 IRGQ YAF2 IFT38 KDM4C ZNF124 TTC21B SGK3
TP53BP1 PDE6A KCNJ13 KIF6 DMXL2 EGFEM1P ZFAND4 PLAG1 NPHP1 ZNF134 SNX13 NAA30 ASB4 ZNF280D ZNF891 DDX25 ARSG GXYLT1P4 KCNK10 OTUD3 ZNF606 ATP6V0A2 ZNF587B ZNF439 ZNF774
POMK ZNF791 ZNF407 ZNF431 C17orf75 HLCS KCNAB1 TCTN1 ZNF268 ZNF551 RLIM PRKCE CDS2 NRSN1 EPB41L5 KLHL28 RP11-153I24.5 NALCN NUP210L ZNF615 CC2D2A ZNF626 TIGD1 ANGEL2 KAT7
RP11-484L7.2 RAB39A LRRC74B FBXO36 TMEM192 OTUD7A H4C5 STXBP5L RP11-226E21.4 ZNG1F MAP4K3 MAS1 SIAH1 RO60 TCTN2 ZNF766 PER2 ZNF3 CLASP2 RGS17 AGXT DNAH14 RMP64 PCDHB11 PLCXD2

Transcription factor: ZNF548 (zinc finger protein 548)
